miR-1251-5p (seed CUCUAGC)
Homo sapiens, TargetScanHuman 8.0

Members: hsa-miR-1251-5p ACUCUAGCUGCCAAAGGCGCU

Method: default predictions from seed matches in 3' UTRs; a lower score predicts stronger repression

Cumulative weighted context++ score -0.4 or lower (10):
- AMOT (angiomotin)
- BRK1 (BRICK1 subunit of SCAR/WAVE actin nucleating complex)
- FP15737
- GNAQ (G protein subunit alpha q)
- GPATCH2L (G-patch domain containing 2 like)
- HSH2D (hematopoietic SH2 domain containing)
- IL22RA2 (interleukin 22 receptor subunit alpha 2)
- IL7R (interleukin 7 receptor)
- MTHFD2 (methylenetetrahydrofolate dehydrogenase (NADP+ dependent) 2, methenyltetrahydrofolate cyclohydrolase)
- TASL (TLR adaptor interacting with endolysosomal SLC15A4)

Score from -0.4 to -0.2 (30):
- WNT2B (Wnt family member 2B)
- ORC2 (origin recognition complex subunit 2)
- SETD3 (SET domain containing 3, actin N3(tau)-histidine methyltransferase)
- TPD52 (tumor protein D52)
- MEGF9 (multiple EGF like domains 9)
- SLC25A33 (solute carrier family 25 member 33)
- NETO1 (neuropilin and tolloid like 1)
- ARMC10 (armadillo repeat containing 10)
- EIF4E (eukaryotic translation initiation factor 4E)
- PLEKHA3 (pleckstrin homology domain containing A3)
- BTN1A1 (butyrophilin subfamily 1 member A1)
- UBE2N (ubiquitin conjugating enzyme E2 N)
- STAG1 (STAG1 cohesin complex component)
- ETV5 (ETS variant transcription factor 5)
- PIP4K2B (phosphatidylinositol-5-phosphate 4-kinase type 2 beta)
- TIMM10B (translocase of inner mitochondrial membrane 10B)
- PROX1 (prospero homeobox 1)
- TRIP11 (thyroid hormone receptor interactor 11)
- QSER1 (glutamine and serine rich 1)
- APBB2 (amyloid beta precursor protein binding family B member 2)
- LEF1 (lymphoid enhancer binding factor 1)
- WDR7 (WD repeat domain 7)
- NAA50 (N-alpha-acetyltransferase 50, NatE catalytic subunit)
- TPT1 (tumor protein, translationally-controlled 1)
- SLC2A4 (solute carrier family 2 member 4)
- ADAM10 (ADAM metallopeptidase domain 10)
- PDGFC (platelet derived growth factor C)
- TFRC (transferrin receptor)
- RAD54B (RAD54 homolog B)
- SOX4 (SRY-box transcription factor 4)

Score weaker than -0.2, or not scored (74):
ALKBH5 AMER1 ANK1 AQR ARK2C BRAP CALD1 CBARP CBX5 CCDC120 CELF3 CHEK1 COL7A1 CUL3 CUL4A DCAF12 DESI1 DLGAP4 ELP1 ERBB4 FAM241A FBXO28 FIGN FMNL3 FOXP2
GNPTAB GRAMD1B HLF HSF2BP HTRA2 IGF1 KIF5A KPNA3 LMNB2 LRRC40 LSM12 MEX3A MMP16 NDST1 NFIC NOVA2 PABIR1 PABPN1 PAPPA PDE7A PEAK1 PHF21A PKIA PKNOX1 PLPP3
PPARGC1B QTMAN ROCK1 RPRD2 SACK1F SDHC SEMA3A SETD9 SLC25A37 SORL1 SPATA2 SPTY2D1 SUFU TAOK1 TENT5A TNRC6B TWIST1 UBXN7 USP46 XPO5 YPEL1 ZNF445 ZNF609 ZNFX1
